Kinome_2302
Homo sapiens, DSigDB

Evidence: kinase inhibitor profiling, Roche panel

Targets (1):
- GSK3A (glycogen synthase kinase 3 alpha): Ki 6.30957 nM
